Phenotype: cortical granule exocytosis
Species: Danio rerio
Database: ZFIN single-gene phenotypes, by affected structure or process
Description: The process of secretion by a cell that results in the release of intracellular molecules contained within a cortical granule by fusion of the vesicle with the plasma membrane of a cell. A cortical granule is a specialized secretory vesicle that is released during egg activation that changes the surface of the egg to prevent polyspermy.
Identifier: GO:0060471
Parent terms: is a calcium-ion regulated exocytosis; part of prevention of polyspermy
Aspect: biological process

Genes whose perturbation gives this phenotype (5):
- mid1ip1l (MID1 interacting protein 1, like): (process quality) mid1ip1l<t9792/t9792> ZDB-PUB-160312-8
- zfyve26 (zinc finger, FYVE domain containing 26): (decreased process quality) zfyve26<p96re> ZDB-PUB-140627-5
- ptbp1a (polypyrimidine tract binding protein 1a): (disrupted) ptbp1a<p50ada> ZDB-PUB-090814-10
- dchs1b (dachsous cadherin-related 1b): (delayed) dchs1b<fh275/fh275> ZDB-PUB-150711-1
- ybx1 (Y box binding protein 1): (decreased occurrence) ybx1<tsu3d5i/+> (TU) ZDB-PUB-180824-2
